T Follicular Regulatory Cell - Spleen
Homo sapiens, Enrichr library HuBMAP ASCTplusB augmented 2022

Set type: marker genes of a cell type
Resource: https://hubmapconsortium.github.io/ccf-asct-reporter/

Genes (106):
- CTLA4 (cytotoxic T-lymphocyte associated protein 4)
- CPNE5 (copine 5)
- TBC1D4 (TBC1 domain family member 4)
- OLFM2 (olfactomedin 2)
- CACFD1 (calcium channel flower domain containing 1)
- ITK (IL2 inducible T cell kinase)
- CXCR5 (C-X-C motif chemokine receptor 5)
- ZAP70 (zeta chain of T cell receptor associated protein kinase 70)
- ZNF700 (zinc finger protein 700)
- CH17-472G23.4
- CES4A (carboxylesterase 4A)
- SPIN3 (spindlin family member 3)
- RHOBTB2 (Rho related BTB domain containing 2)
- KCNK5 (potassium two pore domain channel subfamily K member 5)
- RECQL (RecQ like helicase)
- ZC3H12A (zinc finger CCCH-type containing 12A)
- GOLGA8B (golgin A8 family member B)
- SV2A (synaptic vesicle glycoprotein 2A)
- IL23A (interleukin 23 subunit alpha)
- SMPD2 (sphingomyelin phosphodiesterase 2)
- RP11-1094M14.8
- BICDL1 (BICD family like cargo adaptor 1)
- NRSN2 (neurensin 2)
- LTA (lymphotoxin alpha)
- MUC1 (mucin 1, cell surface associated)
- THEMIS (thymocyte selection associated)
- IRF4 (interferon regulatory factor 4)
- ALDOC (aldolase, fructose-bisphosphate C)
- STX1A (syntaxin 1A)
- GOLGA8A (golgin A8 family member A)
- RP11-61L23.2
- LIMA1 (LIM domain and actin binding 1)
- SIRPG (signal regulatory protein gamma)
- NT5DC1 (5'-nucleotidase domain containing 1)
- PDCD1 (programmed cell death 1)
- PTMS (parathymosin)
- ASNS (asparagine synthetase (glutamine-hydrolyzing))
- CASP9 (caspase 9)
- MEAK7 (MTOR associated protein MEAK7)
- ZBED2 (zinc finger BED-type containing 2)
- CD247 (CD247 molecule)
- CCDC136 (coiled-coil domain containing 136)
- GPR15 (G protein-coupled receptor 15)
- ABTB3 (ankyrin repeat and BTB domain containing 3)
- FAS (Fas cell surface death receptor)
- TNIK (TRAF2 and NCK interacting kinase)
- ZBTB32 (zinc finger and BTB domain containing 32)
- PRKCQ (protein kinase C theta)
- C11orf24 (chromosome 11 open reading frame 24)
- PLEKHF2 (pleckstrin homology and FYVE domain containing 2)
- LRIG1 (leucine rich repeats and immunoglobulin like domains 1)
- CD274 (CD274 molecule)
- TENT5C (terminal nucleotidyltransferase 5C)
- EOGT (EGF domain specific O-linked N-acetylglucosamine transferase)
- UEVLD (UEV and lactate/malate dehyrogenase domains)
- TC2N (tandem C2 domains, nuclear)
- ITGB7 (integrin subunit beta 7)
- CTSL (cathepsin L)
- ICOS (inducible T cell costimulator)
- BORCS6 (BLOC-1 related complex subunit 6)
- SLC37A1 (solute carrier family 37 member 1)
- TRBC1 (T cell receptor beta constant 1)
- GYPC (glycophorin C (Gerbich blood group))
- HAPLN3 (hyaluronan and proteoglycan link protein 3)
- PI4K2B (phosphatidylinositol 4-kinase type 2 beta)
- ZDBF2 (zinc finger DBF-type containing 2)
- CD96 (CD96 molecule)
- DCLRE1A (DNA cross-link repair 1A)
- CMAHP (cytidine monophospho-N-acetylneuraminic acid hydroxylase, pseudogene)
- IL2RB (interleukin 2 receptor subunit beta)
- JAZF1 (JAZF zinc finger 1)
- SLC10A3 (solute carrier family 10 member 3)
- JMY (junction mediating and regulatory protein, p53 cofactor)
- CD4 (CD4 molecule)
- THEM4 (thioesterase superfamily member 4)
- RP11-75L1.2
- HIP1R (huntingtin interacting protein 1 related)
- GPR68 (G protein-coupled receptor 68)
- SERTAD3 (SERTA domain containing 3)
- OTUD1 (OTU deubiquitinase 1)
- TRAC (T cell receptor alpha constant)
- IL2RA (interleukin 2 receptor subunit alpha)
- CRYZ (crystallin zeta)
- ZNF41 (zinc finger protein 41)
- ANO9 (anoctamin 9)
- SH2D2A (SH2 domain containing 2A)
- IRAK2 (interleukin 1 receptor associated kinase 2)
- CCR6 (C-C motif chemokine receptor 6)
- NFE2L3 (NFE2 like bZIP transcription factor 3)
- PCED1B (PC-esterase domain containing 1B)
- PRKCH (protein kinase C eta)
- MTX3 (metaxin 3)
- GALM (galactose mutarotase)
- DOLK (dolichol kinase)
- MACROH2A2 (macroH2A.2 histone)
- VAV2 (vav guanine nucleotide exchange factor 2)
- MTERF1 (mitochondrial transcription termination factor 1)
- NBPF8 (NBPF member 8)
- GPR171 (G protein-coupled receptor 171)
- DUSP4 (dual specificity phosphatase 4)
- TRAF1 (TNF receptor associated factor 1)
- GPR55 (G protein-coupled receptor 55)
- CD3E (CD3 epsilon subunit of T-cell receptor complex)
- IL12RB2 (interleukin 12 receptor subunit beta 2)
- FOXP3 (forkhead box P3)
- FAM50B (family with sequence similarity 50 member B)
